Relations of Homo sapiens GTF3A in curated interaction databases, through Pathway Commons

GTF3A interacts with ABL1 (IntAct) [PMID 17474147]; APP (IntAct) [PMID 31413325, 35914814]; BRF1 (HPRD) [PMID 12711686]; CHMP5 (IntAct/BioGRID/HPRD) [PMID 16730941]; CXCR2 (BioGRID) [PMID 11170396]; EPN1 (BioGRID) [PMID 12775724]; FYN (IntAct) [PMID 17474147]; GTF3C1 (HPRD) [PMID 12711686]; GTF3C2 (HPRD) [PMID 9171097]; GTF3C3 (BioGRID) [PMID 35271311]; GTF3C5 (BioGRID) [PMID 35271311]; OPTN (HPRD) [PMID 10756201]; PRLR (BioGRID) [PMID 18573876]; PRNP (BioGRID) [PMID 36543142]; RALBP1 (BioGRID) [PMID 12775724]; SCYL2 (HPRD) [PMID 1589293]; SSB (BioGRID) [PMID 35271311].
GTF3A is in a complex with BDP1 (CORUM) [PMID 12711686]; BRF1 (CORUM) [PMID 12711686]; GTF3C1 (CORUM) [PMID 12711686]; GTF3C2 (CORUM) [PMID 12711686]; GTF3C3 (CORUM) [PMID 12711686]; GTF3C4 (CORUM) [PMID 12711686]; GTF3C5 (CORUM) [PMID 12711686]; TBP (CORUM) [PMID 12711686].